Organism: Homo sapiens
Source: Probes & Drugs

Targets (4):
- BRD2 (bromodomain containing 2): cellular pActivity 7.2
- BRD3 (bromodomain containing 3): cellular pActivity 7.2
- BRD4 (bromodomain containing 4): biochemical pActivity 7.68
- VHL (von Hippel-Lindau tumor suppressor): biochemical pActivity 7.68

Compound: PD172190
